GO term: negative regulation of dendritic cell apoptotic process
Species: Macaca mulatta
Database: Gene Ontology annotations
Description: Any process that stops, prevents or reduces the frequency, rate or extent of dendritic cell apoptotic process.
Identifier: GO:2000669
Parent terms: is a negative regulation of leukocyte apoptotic process; is a regulation of dendritic cell apoptotic process
Regulates: negatively regulates dendritic cell apoptotic process
Aspect: biological process
Evidence codes: IEA electronic annotation; ISS sequence or structural similarity

Genes annotated directly (5):
- AXL (AXL receptor tyrosine kinase): involved in, IEA
- CCL19 (C-C motif chemokine ligand 19): involved in, IEA
- CCL21 (C-C motif chemokine ligand 21): involved in, IEA
- GAS6 (growth arrest specific 6): involved in, IEA; ISS
- LILRB1 (leukocyte immunoglobulin like receptor B1): involved in, ISS
